Gene set: lateral SC part of the periaqueductal gray
Species: Mus musculus (genes given as human orthologs)
Database: Harmonizome dataset Allen Brain Atlas Adult Mouse Brain Tissue Gene Expression Profiles
Set type: tissue
Association: gene-tissue associations by differential expression of gene across tissues
Measurement: gene expression by in situ hybridization

High expression (258):
MPL, DMBX1, FAM89A, UTS2R, SRL, TBC1D32, ZSCAN5B, DNAI2, MYLK4, CGAS, SNX13, TLCD2, TUBAL3, ASCC3, CXCL2, TRAF4, FLT3LG, MAP7D3, SMIM3, JADE3, SRPK3, NEUROD4, TTPA, WDR73, SARS2,
ARRDC5, CDC7, MSC, UQCC6, RUMY1, CYSLTR2, TAB1, QRFPR, IGBP1, GPR183, GPT2, PCDHB11, RNASE1, MMP27, PTH, ZNF726, CLEC6A, ZBTB11, TMEM154, EXD1, SLX4IP, WRN, CFAP20DC, SLC26A5, GKN2,
PAWR, NEUROG1, GRPEL2, TCERG1, PIGL, CLDN7, CFAP107, PPARA, PRSS41, CTPS1, SLCO4C1, EPHX3, PAQR5, ADRA2B, SPIN4, PPP3R2, SCGB3A2, DDX28, PCDHGA2, CD83, DNAI1, HYCC2, MED1, DDX4, PLSCR5,
BNC2, POFUT1, GPR87, FAM227B, DZIP3, SYS1, RAB34, CFI, CIMAP2, LMLN, NR2F2, PI15, APOC4, TRIQK, NPAS1, CBFB, CDK15, TINF2, MAP3K13, TRAPPC12, SPTLC3, ZNF267, NBAS, MARCHF11, EBAG9,
NEURL2, CDCA5, LRR1, NAGLU, ERGIC2, NFKBIB, SNTB2, SLCO1B3, PCDHB16, PLA2G12A, WEE1, EFHC1, ANXA10, MTF2, SOX6, MRGBP, SFTPC, ADGRD1, LYPD6B, RIPK2, GPR20, STX18, TRPM1, CCDC146, RGS13,
SLC44A4, RTEL1, RTKN2, FYTTD1, MAGEB5, TAAR5, ANGPTL3, CA14, CCDC27, SPMIP5, PRSS21, SENP8, ATR, CLN6, ALDH3A1, AIPL1, SPINK1, MYO15A, PLB1, PPP2R3A, ALDH1L1, BLOC1S6, TRIM21, PSD4, OTOS,
JAK1, MRM3, GTPBP8, RUNX3, ALG8, OR10Q1, TMEM177, PRDX4, SNX30, MBNL1, CSTF2, SEMA4D, LIMK1, NIM1K, INCA1, LMAN1L, FCRL1, VHL, OPALIN, OLFM4, DNAAF2, CDKL1, STAG3, FBXO9, PRIM1,
GLYAT, IL33, EPHB1, ODAM, LLGL1, RCE1, MRPL37, ZNF175, POPDC3, TTC3, UNC5B, MRPL46, HAS2, HSCB, SVBP, TTN, UCHL3, NMRK2, LYRM4, TECR, DOC2A, BATF, POLDIP3, DSG4, PDCD2L,
TRNT1, DNAJC13, HOXB13, EPHA8, TRIM50, HJURP, MASTL, TRMT13, PCDHB3, ASB9, SLC12A2, PRSS35, ZNF655, NID2, VWA5B2, SNX3, ATPSCKMT, BCL10, PMS1, OR10W1, MAP2K3, DGCR2, NEIL2, MINPP1, IL23A,
ADGRF3, CACHD1, C1orf52, BBS5, VAMP4, SLFN12L, ACP7, GAL3ST3, GJB3, CNST, UGT2B28, RAB43, ZFAT, PCID2, PHAF1, AGO3, MOB3A, KREMEN2, PHYKPL, RPS8, CHST9, ERICH6, DHX36, INVS, CYTH4,
AIP, CIMIP5, PSMB9, IZUMO1R, TACC3, GALNTL5, ARRB2, CHST3

Low expression (241):
MRPL57, TRIB1, TNS4, HTR3A, ZBTB22, CD28, EGFL6, LCLAT1, METTL22, NEK5, FGFBP3, RSPO2, NSMCE1, FABP6, NRXN1, BCL7C, RPA3, ZBTB44, HEATR6, C19orf25, PCDHGB3, CFLAR, SSC4D, APOF, LYSMD3,
VCL, IGFBP1, BSPRY, CABP2, PRKAB1, CARM1, HARS2, LIPG, UMOD, OR9A2, PROC, CNTD1, CASQ1, SLC3A2, SCML4, TRPC6, GALNT4, NT5E, SLC6A19, LYPD8, RBM44, CDC42EP5, GINS3, HBP1, PCDHGA3,
TDRD3, DNASE2, STK4, ANXA7, HTR5A, CRISPLD1, TMEM114, FARS2, SYNGR4, GJA8, DHFR, SERP1, DNAL1, RFC1, IL18, KRT24, STK3, ZCCHC9, DAZ2, ABHD2, HOXD12, CCDC122, CAV2, TSPAN31, SIM1,
ZFP69, FMN1, CINP, PWP1, SARDH, COL22A1, MORN3, DPYD, P2RY10, ASB11, RBBP8, TXNDC2, ADAMTS8, PBXIP1, DTNA, MS4A5, SLC35D2, RBM4B, AMPD1, KATNBL1, FAM110D, ZRANB3, LLPH, NRAS, FNDC3B,
ALKBH1, GMNC, B3GNT3, ZNF354A, SULT1C2, MOB1B, CST9L, USP46, LARP1, FXYD1, TPM3, LVRN, KLHDC8B, HYAL4, GABRA6, NUPR1, NFU1, RBP3, XPA, RGS12, ZCCHC3, PHF21B, CCDC38, EIF2AK1, UBE2T,
SYCP2, AMACR, ZNF362, OAS2, BCL2L10, SPATA20, GDF9, TAF6L, GGT1, CIAO3, CRIPTO, CNTF, UGT2B10, PADI1, PSMD8, C8orf74, PLAC1, RPL7L1, IL12RB2, HOMER2, DPEP1, GALNT7, UCP2, PCDHA2, RIPPLY2,
ZFP41, RBP4, ACSL4, DYRK2, AAR2, CAMK1G, TMEM185B, CALML4, CHML, TIAM2, ADI1, ACVR1C, ARHGEF5, GABRA2, TOR1A, SLC68A1, YOD1, MATN2, KCTD21, BUB1, VRK2, E2F8, COMMD2, PTPN4, CAV3,
NXPH2, BAG4, HOXC12, ZNF672, NR2C2AP, ZNF148, ATP6V0D2, GATA6, CHLSN, PPFIA2, TMEM144, PNRC2, NUAK1, CNKSR2, ERMAP, DERA, CD96, ATP10A, CTBS, GCAT, WFDC9, GSAP, MAGEB1, NPY2R, RMDN2,
MTRF1L, DDO, ESR2, CDC6, CFL1, CHRM4, MAGT1, SOCS2, MSTN, SON, MERTK, ZNF800, CXCR1, ATAD5, ADGRE1, MS4A1, HSF2, CYP2C8, MFRP, GEMIN4, INSRR, EXO5, HBEGF, FOXI2, GPC6,
KRCC1, PCDH8, PRKAA2, KCNS2, SLC5A7, FBN1, MMS22L, TMEM9B, NLRP2, ADM, POLR3E, CDK20, BLVRB, PCIF1, LRRC71, TNFRSF11B
